Organism: Homo sapiens
Source: Enrichr library Rummagene transcription factors
Set type: gene sets mined from supplementary tables of open-access papers
Resource: https://rummagene.com/

Genes (34):
- ANXA11 (annexin A11)
- B4GALT6 (beta-1,4-galactosyltransferase 6)
- CA4 (carbonic anhydrase 4)
- CDSN (corneodesmosin)
- CILP (cartilage intermediate layer protein)
- CPA2 (carboxypeptidase A2)
- CSH1 (chorionic somatomammotropin hormone 1)
- CSH2 (chorionic somatomammotropin hormone 2)
- CSHL1 (chorionic somatomammotropin hormone like 1)
- EDA (ectodysplasin A)
- GH1 (growth hormone 1)
- GH2 (growth hormone 2)
- GRB14 (growth factor receptor bound protein 14)
- HOXC4 (homeobox C4)
- KCNN1 (potassium calcium-activated channel subfamily N member 1)
- LHX1 (LIM homeobox 1)
- LIG4 (DNA ligase 4)
- MEOX2 (mesenchyme homeobox 2)
- MMP17 (matrix metallopeptidase 17)
- NME5 (NME/NM23 family member 5)
- NRG1 (neuregulin 1)
- PAX2 (paired box 2)
- PLA2G7 (phospholipase A2 group VII)
- RASA3 (RAS p21 protein activator 3)
- RCVRN (recoverin)
- SPINK1 (serine peptidase inhibitor Kazal type 1)
- SRPK3 (SRSF protein kinase 3)
- TNFRSF10A (TNF receptor superfamily member 10a)
- TNFRSF10B (TNF receptor superfamily member 10b)
- TNFRSF10C (TNF receptor superfamily member 10c)
- TNFRSF10D (TNF receptor superfamily member 10d)
- WNT10B (Wnt family member 10B)
- YAF2 (YY1 associated factor 2)
- ZNF507 (zinc finger protein 507)

Gene set: PMC3470785-NIHMS377161-supplement-12.pdf-127-ZNF623 ZNF623
Study: PMC3470785
